Organism: Caenorhabditis elegans
Source: WormEnrichr library GO Biological Process GeneRIF
Set type: genes linked to the term through PubMed papers that mention both

Genes (29):
- dlg-1 (Disks large homolog 1)
- lin-12 (lin-12/Notch intracellular domain)
- pbo-1 (EF-hand domain-containing protein)
- mua-6 (Intermediate filament protein ifa-2)
- wts-1 (Serine/threonine-protein kinase WARTS homolog)
- vang-1 (Vang-like protein)
- che-10 (Rootletin)
- rho-1 (Ras-like GTP-binding protein rhoA)
- act-1 (Actin-1)
- spv-1 (F-BAR domain-containing protein;Spermathecal Physiology Variant)
- cdc-42 (Cell division control protein 42 homolog)
- egl-15 (Myoblast growth factor receptor egl-15;receptor protein-tyrosine kinase)
- par-3 (PDZ domain-containing protein;Partitioning defective protein 3)
- crp-1 (Cdc-42 Related Protein)
- trx-3 (protein-disulfide reductase)
- lpr-1 (Lipocalin domain-containing protein;Lipocln_cytosolic_FA-bd_dom domain-containing protein)
- erm-1 (Moesin/ezrin/radixin homolog 1)
- par-6 (Partitioning defective protein 6)
- grdn-1 (Girdin homolog)
- lam-3 (Laminin subunit alpha lam-3)
- ajm-1 (Apical junction molecule;Apical junction molecule ajm-1)
- cdk-1 (Cyclin-dependent kinase 1)
- zyx-1 (Zyxin)
- sid-3 (Tyrosine-protein kinase sid-3)
- let-653 (Protein let-653)
- nhx-2 (Na(+)/H(+) exchanger protein 2)
- egl-26 (Egg-laying defective protein 26)
- pmk-1 (Mitogen-activated protein kinase pmk-1)
- spd-2 (Spindle-defective protein 2)

Set: apical protein localization (GO:0045176)
